microRNA: rno-miR-540-3p
Species: Rattus norvegicus
Database: miRDB v6.0
Method: targets predicted by MirTarget, scored from 50 to 100; a score above 80 is most likely real

Predicted targets, score 80 to 90 (28):
C4h2orf42 Cdk8 Cep55 Cobl Ctdspl Dctn2 Enah Epb41l4a Errfi1 Fnbp4 Gins2 Gtpbp10 Hmg20a Kcnn4 Kmt2e Myo1a Ndrg2 Rhoal1 Scn3b Slc25a5 Sox8 Spring1 Tbc1d2 Tent4a Tfb1m
Ubap2 Vps54 Zbtb14

Predicted targets, score 90 to 100 (8):
- Lipt2 (lipoyl(octanoyl) transferase 2)
- Spata1 (spermatogenesis associated 1)
- Vim (vimentin)
- Esf1 (ESF1 nucleolar pre-rRNA processing protein)
- Kcnc4 (potassium voltage-gated channel subfamily C member 4)
- Zbtb4 (zinc finger and BTB domain containing 4)
- Myof (myoferlin)
- Smndc1 (survival motor neuron domain containing 1)
